Organism: Mus musculus
Source: miEAA, GO Annotations indirect mature

microRNAs (2):
mmu-miR-138-5p mmu-miR-7b-5p

microRNA set: cellular response to UV-C (GO:0071494)
